Organism: Arabidopsis thaliana
Source: Plant Cistrome DAP-seq (O'Malley et al. 2016)
Assay: DAP-seq on PCR-amplified, unmethylated leaf genomic DNA
Peaks: 405
Target rule: peak summit from 1,000 bp upstream to 200 bp downstream of the gene start

Genes with a peak near their start (119):
ACR5 AGO2 AT-HSFB2B AT1G02420 AT1G04645 AT1G10330 AT1G14200 AT1G14205 AT1G34770 AT1G59725 AT1G66080 AT1G66090 AT1G67470 AT1G69250 AT1G74240 AT2G01023 AT2G02750 AT2G08986 AT2G15292 AT2G21120 AT2G24680 AT2G25330 AT2G27200 AT2G29820 AT2G34370
AT3G02500 AT3G04220 AT3G05327 AT3G05835 AT3G11770 AT3G15909 AT3G17350 AT3G18900 AT3G20590 AT3G26510 AT3G47070 AT3G48400 AT3G50560 AT3G50620 AT3G58820 AT4G08910 AT4G14272 AT4G17585 AT4G18450 AT4G19070 AT4G29980 AT4G31680 AT5G11140 AT5G16360 AT5G18970
AT5G23480 AT5G43660 AT5G46230 AT5G49555 AT5G52010 AT5G52540 AT5G52901 AT5G53100 AT5G54560 AT5G55770 AT5G55970 AT5G58530 AtCDC48B AZG1 BHLH92 CAM2 CDC48 CDC48B COBL10 cpHsc70-2 CPN10 Cpn60beta2 CPSF30 D2HGDH DIP2
ECT2 EMB2753 ENODL11 FER2 ftsh3 ftsh4 GAUT12 GRF11 GSTF6 GSTF7 HD2C HSFA2 Hsp70-2 HSP70T-2 HSP81-3 IMS2 J3 LATE LOS2 MAC5A MAC5B MEE50 MYB65 NAC2 PAP17
PCNA1 PCNA2 PDE345 RHL41 RTFL15 RTFL2 SCL33 SGT1A SK18 SK19 SLAH2 SOL1 SYN1 TAF7 TOPP1 UBC2 UCNL VIM1 WRKY9

Regulon: HSFA6A binding targets
Family: HSF
Product: heat shock transcription factor A6A
GEO sample: GSM1925350
